Organism: Homo sapiens
Source: DisGeNET, all sources
Class: Congenital Abnormality

Score 0.1 to 0.3 (7):
- DLX4 (distal-less homeobox 4)
- IRF6 (interferon regulatory factor 6)
- MSX1 (msh homeobox 1)
- NECTIN1 (nectin cell adhesion molecule 1)
- TP63 (tumor protein p63)
- TMCO1 (transmembrane and coiled-coil domains 1)
- RSPO2 (R-spondin 2)

Score below 0.1, mostly text-mined (1):
- GADD45G (growth arrest and DNA damage inducible gamma)

Disease: Bilateral cleft lip
UMLS: C0392005
